Organism: Candida parapsilosis CDC317
Source: Gene Ontology annotations
Aspect: biological process
Evidence codes: IEA electronic annotation

Genes annotated directly (1):
- NUF2 (kinetochore-associated Ndc80 complex subunit): acts upstream of or within, IEA

GO term: initial meiotic spindle pole body separation
The release of duplicated meiotic spindle pole bodies (SPBs).
Identifier: GO:0140456
Synonyms: initial spindle pole body separation involved in meiosis I; meiotic spindle pole body duplication
Parent terms: is a spindle pole body separation; is a meiotic cell cycle process
